# PMC2856775__F1a

Organism: Homo sapiens
Source: Harmonizome dataset PFOCR Pathway Figure Associations 2024
Set type: pathway
Association: protein-pathway associations extracted from figures in published literature
Measurement: association by literature curation

Convergence of Pathways in TLR and IL-1R SignalingUpon activation, the IL-1 receptor dimerized with the IL-1 receptor accessory protein (Pathway Figure Optical Character Recognition, )

Genes (12):
IRAK1 IRF3 MYD88 TIRAP TLR1 TLR2 TLR4 TLR6 TLR7 TLR9 TOLLIP TRAF6

Study: PMC2856775
Link: https://pfocr.wikipathways.org/figures/PMC2856775__F1a.html
